Organism: Homo sapiens
Source: miEAA, NPInter precursor

microRNAs (1):
hsa-mir-24-1

microRNA set: RAB4B
